# Crohn Disease

Organism: Homo sapiens
Source: Comparative Toxicogenomics Database

Marker or mechanism genes (54):
- ADIPOQ (adiponectin, C1Q and collagen domain containing): PMID 21829567
- ATG16L1 (autophagy related 16 like 1): PMID 17435756, 18438406
- ATG4C (autophagy related 4C cysteine peptidase): PMID 36038634
- BACH2 (BACH transcriptional regulator 2): PMID 21102463
- CCL2 (C-C motif chemokine ligand 2): PMID 21829567
- CCNY (cyclin Y): PMID 18438405
- CCR7 (C-C motif chemokine receptor 7): PMID 36038634
- CIBAR2 (CBY1 interacting BAR domain containing 2): PMID 17435756
- CRP (C-reactive protein): PMID 11339241
- DENND1B (DENN domain containing 1B): PMID 21102463
- DNMT3A (DNA methyltransferase 3 alpha): PMID 21102463
- DOK2 (docking protein 2): PMID 36038634
- ERAP2 (endoplasmic reticulum aminopeptidase 2): PMID 21102463
- FN1 (fibronectin 1): PMID 19751734
- FPR2 (formyl peptide receptor 2): PMID 21659618
- FUT2 (fucosyltransferase 2 (H blood group)): PMID 21102463
- GPBAR1 (G protein-coupled bile acid receptor 1): PMID 23566200
- HGFAC (HGF activator): PMID 36038634
- HLA-DRB1 (major histocompatibility complex, class II, DR beta 1): PMID 25559196
- IFNG (interferon gamma): PMID 21829567
- IGF1 (insulin like growth factor 1): PMID 19751734
- IL10 (interleukin 10): PMID 21102463
- IL10RA (interleukin 10 receptor subunit alpha): PMID 36038634
- IL12B (interleukin 12B): PMID 18438406
- IL23R (interleukin 23 receptor): PMID 17068223, 17435756, 18438406
- IL2RA (interleukin 2 receptor subunit alpha): PMID 21102463
- IL6 (interleukin 6): PMID 10700533, 21829567
- IRGM (immunity related GTPase M): PMID 17554261, 18438406, 19165925, 21278745
- LEP (leptin): PMID 21829567
- MST1 (macrophage stimulating 1): PMID 18438406
- MTHFR (methylenetetrahydrofolate reductase): PMID 28002332
- NCF4 (neutrophil cytosolic factor 4): PMID 17435756
- NKX2-3 (NK2 homeobox 3): PMID 17554261, 18438405, 18438406
- NLRP3 (NLR family pyrin domain containing 3): PMID 19098911
- NOD2 (nucleotide binding oligomerization domain containing 2): PMID 11385576, 11385577, 11528384, 17435756, 17568627
- NR1H4 (nuclear receptor subfamily 1 group H member 4): PMID 21829567
- PDLIM5 (PDZ and LIM domain 5): PMID 36038634
- PHOX2B (paired like homeobox 2B): PMID 17435756
- PPARA (peroxisome proliferator activated receptor alpha): PMID 21829567
- PPARG (peroxisome proliferator activated receptor gamma): PMID 21829567
- PTAFR (platelet activating factor receptor): PMID 36038634
- PTPN2 (protein tyrosine phosphatase non-receptor type 2): PMID 17554261
- RELA (RELA proto-oncogene, NF-kB subunit): PMID 36038634
- SDF2L1 (stromal cell derived factor 2 like 1): PMID 36038634
- SLC11A1 (solute carrier family 11 member 1): PMID 16059695
- SMAD3 (SMAD family member 3): PMID 21102463
- TAGAP (T cell activation RhoGTPase activating protein): PMID 21102463, 36038634
- TCF7 (transcription factor 7): PMID 24994854
- TLR4 (toll like receptor 4): PMID 17914947
- TLR9 (toll like receptor 9): PMID 15236225, 17914947
- TNF (tumor necrosis factor): PMID 10700533, 21829567
- TNFSF15 (TNF superfamily member 15): PMID 37156999
- TYK2 (tyrosine kinase 2): PMID 21102463
- VTN (vitronectin): PMID 19751734

Identifier: MESH:D003424
